# osteoclast development (GO:0036035)

Organism: Mus musculus
Source: miEAA, GO Annotations indirect mature

microRNAs (42):
mmu-miR-10a-5p, mmu-miR-10b-5p, mmu-miR-1195, mmu-miR-1199-5p, mmu-miR-128-3p, mmu-miR-129-5p, mmu-miR-136-5p, mmu-miR-139-5p, mmu-miR-149-5p, mmu-miR-15a-5p, mmu-miR-17-5p, mmu-miR-181a-5p, mmu-miR-1897-5p, mmu-miR-200a-3p, mmu-miR-200b-3p, mmu-miR-223-3p, mmu-miR-26a-5p, mmu-miR-301b-3p, mmu-miR-3082-5p, mmu-miR-3089-5p, mmu-miR-329-3p, mmu-miR-335-3p, mmu-miR-34a-5p, mmu-miR-34b-5p, mmu-miR-362-3p,
mmu-miR-425-5p, mmu-miR-466a-3p, mmu-miR-466d-3p, mmu-miR-466h-5p, mmu-miR-466j, mmu-miR-466m-5p, mmu-miR-466n-5p, mmu-miR-5101, mmu-miR-5135, mmu-miR-541-5p, mmu-miR-669m-5p, mmu-miR-692, mmu-miR-706, mmu-miR-759, mmu-miR-7b-5p, mmu-miR-804, mmu-miR-876-5p
